Organism: Homo sapiens
Source: ChEA3, ARCHS4 co-expression library
Content: the 300 genes whose expression follows the factor's most closely across public RNA-seq samples

Co-expressed genes (300):
TAOK1, TNRC6A, SMG1, CNOT1, GATAD2B, WNK1, SETD5, QSER1, GSK3B, EP300, CLASP1, KMT2A, SMARCC1, BPTF, YLPM1, GTF2I, NUP153, ARID1A, SFPQ, ADAM20, DICER1, NUFIP2, CAPRIN1, XPO1, HNRNPU,
USP7, ANKRD17, SP1, RBM12, HNRNPA1, HUWE1, USP24, KDM3B, HNRNPA3, SLC38A1, PRPF8, SRRM2, MTRNR2L6, TAS2R41, NSD1, MTRNR2L8, UBR5, USP34, ANAPC1, PANK3, MYB, ZNF609, TRRAP, DDX17, CBX5,
TET3, FUBP1, CBL, PRKDC, MSI2, TRIP12, RPRD2, MEX3C, MED13, MED13L, SERF2, AFF1, KMT2D, UBR4, MTRNR2L10, MED14, PAK2, SCAF8, NFAT5, BRWD3, TPR, SMG7, POM121, CEP170, MARK2P5,
HELZ, CKAP5, EIF4G3, MLLT10, BCAP31, CHD8, CDK6, CD63, POGZ, KAT6A, TOP2B, WAC, IREB2, PCM1, NR2C2, PTBP3, SRCAP, SETD2, EIF4G2, MTRNR2L1, HCFC1, LARP1, BIRC6, GPX4, RNF169,
TCF20, NAA35, TOPBP1, ATP6V0E1, MACF1, PDS5A, ANP32A, NSD2, MDN1, PTAR1, CGGBP1, TMEM131, COX4I1, ZNF507, BCLAF1, RHOC, LRPPRC, AP2S1, TCERG1, IPO5, OTUD4, POU2F1, BRI3, PBRM1, OAZ1,
SPEN, DYRK1A, HNRNPD, AURKAIP1, ALMS1, UQCR11, NIPBL, TMPO, ATP6V0B, MIB1, MBTD1, POLR2L, CDK12, KDM5B, PUM2, ZMIZ1, AFF4, SCAF4, ASXL2, RBM12B, PRRC2C, U2SURP, EIF3A, DDX6, ICE1,
SMARCAD1, ZMYM4, CREBBP, PDE7A, ELK4, ILF3, MGA, CPSF6, SNRNP200, ARHGAP19, SERBP1, KMT2C, FTL, PSIP1, RAD21, CCDC14, MYDGF, TARDBP, TNPO1, HNRNPUL1, RNASEK, FANCA, RIF1, PDZD8, CCDC6,
MYL6, FOXN3, GTF3C4, LRBA, EIF4B, ZC3H11A, UBP1, HMGCR, KANSL1, IPO7, SACS, DHX9, NIN, DOCK11, COX8A, COX6A1, ZNF207, G3BP2, COX5B, CREBZF, PRR14L, RBM33, MYSM1, NDUFA13, EDF1,
TRIM33, ARID1B, BCOR, ATP6V1F, TICRR, NREP, DCAF7, GABARAP, ARHGAP35, STRN, CIB1, BDP1, KDM1A, ARHGAP11A, RIC1, NCOA6, SSR4, AFF2, PSMA7, LNPEP, XPO4, SEC61B, TRIM24, MSH6, LRPAP1,
ANKRD50, ZBED4, CAND1, CRACD, SELENOM, LMAN2, GUK1, STAG1, USF3, GSTO1, TP53INP1, AKAP11, ATP11C, CHD4, MRPL41, HAUS6, MYCBP2, EIF6, CHCHD2, CELF1, ROMO1, AHCTF1, TRA2B, KLF12, BAZ1B,
PRRC2B, PABPC1, GSE1, LCOR, ABI2, NDUFA11, PSMB3, KRTCAP2, DIDO1, PLAGL2, HP1BP3, RANBP2, PUM1, TNKS, UBAP2L, MRPS24, YEATS2, KDM3A, BMP2K, PHF6, N4BP2, RC3H2, PAICS, UHRF2, ADNP,
ACTR2, UBL5, RPS19BP1, ATP11B, NDUFA1, TAB2, LMNB1, RNF181, POM121C, EIF4EBP2, IGF2BP1, NCOA2, DHX15, HNRNPA2B1, TAF1, HNRNPA0, NUDT21, SUGP2, UGGT1, MVP, HIPK1, PPP1CC, MTCL2, BLTP1, SMAD4

Transcription factor: RFX7 (regulatory factor X7)
